Organism: Homo sapiens
Source: Human Phenotype Ontology gene annotations

Genes with this phenotype in their diseases (15):
- ACTN4 (actinin alpha 4): focal segmental glomerulosclerosis 1 (OMIM:603278, 1/1)
- BSND (barttin CLCNK type accessory subunit beta): Bartter disease type 4A (OMIM:602522)
- CEP290 (centrosomal protein 290): Joubert syndrome 5 (OMIM:610188, 1/8)
- CLCN7 (Cl-/H+ antiporter 7): hypopigmentation, organomegaly, and delayed myelination and development (OMIM:618541, 1/2)
- DCDC2 (doublecortin domain containing 2): Senior-Boichis syndrome (ORPHA:84081, frequent)
- DHX16 (DEAH-box helicase 16): neuromuscular disease and ocular or auditory anomalies with or without seizures (OMIM:618733, 1/4)
- DZIP1L (DAZ interacting zinc finger protein 1 like): polycystic kidney disease 5 (OMIM:617610, 3/7); Autosomal recessive polycystic kidney disease (ORPHA:731, frequent)
- IFT140 (intraflagellar transport 140): Cranioectodermal dysplasia 5 (OMIM:621180, 1/1); short-rib thoracic dysplasia 9 with or without polydactyly (OMIM:266920, 1/2)
- NIPBL (NIPBL cohesin loading factor): Cornelia de Lange syndrome 1 (OMIM:122470)
- PDCD6IP (programmed cell death 6 interacting protein): microcephaly 29, primary, autosomal recessive (OMIM:620047, 1/2)
- PKHD1 (PKHD1 ciliary IPT domain containing fibrocystin/polyductin): Autosomal recessive polycystic kidney disease (ORPHA:731, frequent)
- TMEM67 (transmembrane protein 67): Senior-Boichis syndrome (ORPHA:84081, frequent)
- TULP3 (TUB like protein 3): hepatorenocardiac degenerative fibrosis (OMIM:619902, 3/14)
- UMOD (uromodulin): familial juvenile hyperuricemic nephropathy type 1 (OMIM:162000, 2/12)
- VPS33B (VPS33B late endosome and lysosome associated): arthrogryposis, renal dysfunction, and cholestasis 1 (OMIM:208085, 6/14)

Phenotype: Reduced renal corticomedullary differentiation
Reduced differentiation between renal cortex and medulla on diagnostic imaging.
Identifier: HP:0005565
Synonyms: Loss of definition of corticomedullary differentiation
Parent terms: is a Abnormal renal corticomedullary differentiation
